# pyrimidine nucleobase catabolic process

Organism: Danio rerio
Source: Gene Ontology annotations
Aspect: biological process
Evidence codes: IBA biological aspect of ancestor

The chemical reactions and pathways resulting in the breakdown of pyrimidine nucleobases, 1,3-diazine, organic nitrogenous bases.

Shown not to apply (5):
- dpysl4 (dihydropyrimidinase like 4): involved in, IBA
- dpysl2a (dihydropyrimidinase like 2a): involved in, IBA
- crmp1 (collapsin response mediator protein 1): involved in, IBA
- dpysl3 (dihydropyrimidinase like 3): involved in, IBA
- dpysl2b (dihydropyrimidinase like 2b): involved in, IBA

Further genes annotated to more specific terms (1):
- dpydb (dihydropyrimidine dehydrogenase b)

Identifier: GO:0006208
Synonyms: pyrimidine base breakdown; pyrimidine base catabolic process; pyrimidine base catabolism; pyrimidine base degradation
Parent terms: is a pyrimidine nucleobase metabolic process; is a nucleobase catabolic process; is a pyrimidine-containing compound catabolic process
Child terms with annotated genes: thymine catabolic process (1); uracil catabolic process (1)
